nuclear pore outer ring
Macaca mulatta, Gene Ontology annotations

A subcomplex of the nuclear pore complex (NPC) that forms the outer rings of the core scaffold, a lattice-like structure that gives the NPC its shape and strength. In S. cerevisiae, the two outer rings each contain multiple copies of the following proteins: Nup133p, Nup120p, Nup145Cp, Nup85p, Nup84p, Seh1p, and Sec13p. In vertebrates, the two outer rings each contain multiple copies of the following proteins: Nup133, Nup160, Nup96, Nup75, Nup107, Seh1, Sec13, Nup43, Nup37, and ALADIN. Components are arranged in 8-fold symmetrical 'spokes' around the central transport channel. A single 'spoke', can be isolated and is sometimes referred to as the Nup84 complex (S. cerevisiae) or the Nup107-160 complex (vertebrates).

Identifier: GO:0031080
Synonyms: Nup107-120 complex; Nup107-160 complex; Nup84 complex
Parent terms: is a nuclear protein-containing complex; part of nuclear pore
Aspect: cellular component
Evidence codes: IBA biological aspect of ancestor; IEA electronic annotation

Genes annotated directly (3):
- NUP37 (nucleoporin 37): part of, IEA; IBA
- NUP98 (nucleoporin 98 and 96 precursor): part of, IEA
- AHCTF1 (AT-hook containing transcription factor 1): colocalizes with, IEA

Genes annotated directly: part of, IBA; IEA (5):
NUP85, SEC13, NUP43, NUP107, NUP133
